# negative regulation of mitotic cell cycle, embryonic (GO:0045976)

Organism: Rattus norvegicus
Source: miEAA, GO Annotations indirect mature

microRNAs (1):
- rno-miR-200a-3p
